Organism: Homo sapiens
Source: KEA3, PhosphoNetworks.rawKSI library
Content: substrates found on protein microarrays (PhosphoNetworks)

Substrates (39):
PINX1, MYRF, TEAD3, TRIP10, WDR45B, BHLHE22, ASAP2, UBXN1, KHDRBS2, TPI1, LIG1, EZH1, HCLS1, PIR, BMX, CTTN, ZNF300, RBM17, MDM2, TBC1D10B, NDUFB4, TOX, NEUROD1, RAG2, CSRP3,
CKM, NFATC4, EIF4B, PPP2R5D, CD99L2, MLX, FGR, EXOSC7, HLCS, ABI2, RPA2, CASS4, NCBP2, FIP1L1

Kinase: ACVRL1 (activin A receptor like type 1)
